Proteins Involved in Marginal Zone Lymphoma
Homo sapiens, Enrichr library Elsevier Pathway Collection

Set type: genes taking part in a curated pathway
Resource: http://www.transgene.ru/disease-pathways/

Genes (13):
- BCL10 (BCL10 immune signaling adaptor)
- CDKN1C (cyclin dependent kinase inhibitor 1C)
- TLR4 (toll like receptor 4)
- CARD9 (caspase recruitment domain family member 9)
- BCL2 (BCL2 apoptosis regulator)
- MAD2L1 (mitotic arrest deficient 2 like 1)
- TRAF2 (TNF receptor associated factor 2)
- TP53 (tumor protein p53)
- BCL2L1 (BCL2 like 1)
- CDKN2A (cyclin dependent kinase inhibitor 2A)
- BIRC3 (baculoviral IAP repeat containing 3)
- CXCL13 (C-X-C motif chemokine ligand 13)
- MALT1 (MALT1 paracaspase)
